Organism: Homo sapiens
Source: LncTarD

Negatively regulated targets (1):
- TM9SF2 (transmembrane 9 superfamily member 2): Pancreatic cancer, cell proliferation(+);cell migration(+); PMID 31541081

Regulator (lncRNA or gene): LINC01232 (long independently transcribed non-coding RNA 1232)
